Organism: Homo sapiens
Source: Enrichr library PFOCR Pathways 2023
Set type: genes read from a pathway figure of a published paper
Resource: https://pfocr.wikipathways.org/

Genes (20):
ALDOA, ATP6V0A4, CS, ENO2, FBP1, GPI, LDHA, LDHD, LHPP, NDUFA10, NDUFA9, NDUFV3, OGDH, PC, PCK1, PCX, PFKP, PGM1, PIGQ, PKLR

Gene set: PMC5725996 F1
Study: PMC5725996
